# ZNF518B human tf ARCHS4 coexpression

Organism: Homo sapiens
Source: Enrichr library ARCHS4 TFs Coexp
Set type: genes whose expression correlates most with the named gene across public RNA-seq samples
Resource: http://amp.pharm.mssm.edu/archs4

Genes (299):
AASDHPPT ABCA1 ACVR2A ADNP ANKRD10 ANKRD40 ANP32E ARB2A ARF6 ARID2 ARRDC3 ATP6V1G1P7 ATRX AZI2 BAG4 BNIP2 BTF3L4 BZW1 C18orf54 C6orf62 CACUL1 CALM2 CAMK2D CAPZA1 CASP8AP2
CBR4 CBX5 CCND2 CDC42BPA CDC7 CDH2 CEP15 CEP350 CEP95 CEP97 CHD7 CIBAR1 CNOT7 CNOT9 CNTNAP2 CPLANE1 CSNK1A1 CSNK2A2 CTB-2L9.1 CTC-359D24.3 CTD-2301A4.3 CXADR DAAM1 DAB1 DCAF16
DCLRE1C DCP2 DCUN1D1 DCUN1D4 DCX DDAH1 DENND2C DNA2 DNAJC16 DNAJC3 DPYSL2 DST DTL DYNAP EAF1 EFR3B EIF2S3 EIF4E EIF4EP1 ELOVL6 EML4 ENAH ERCC6L2 ETNK1 EYA3
FAM117B FAM171B FAM234B FAM76A FANCL FAT4 FBXO3 FERRY3 FGD4 FNIP1 FOXG1 FOXN2 GNAI3 GPBP1 GPR22 HACD3 HECA HLTF HNRNPH1 HSPE1-MOB4 IBTK IGDCC4 INO80D IQCF3 KANSL1L
KCNV1 KDM5B KIAA0232 KLHL9 KPNA4 LARP4B LCLAT1 LCOR LCORL LDHAL6CP LIN7C LIX1 LNPK LRCH2 LRP12 LSM12 MAP1B MAPK1IP1L MARCKS MBD5 MCC MFAP3 MIB1 MIER1 MIR1915HG
MKLN1 MMS22L MORF4L1 MRPS6P2 MTCYBP21 MTMR6 MTND1P32 N4BP2L2 NAA15 NBEA NFIA NHSL1 NUDT3 NUP155 NUTF2 OCLN OMD OPN1SW OSGEPL1 OSTC OTUD3 PABPC1P11 PABPC5 PAFAH1B2 PCDH11X
PCDHB11 PDK1 PDS5B PFN2 PGM3 PHACTR2 POGZ PPP1CB PPP1R9A PPP6R3 PRTG PTBP2 PTEN PUM2 R3HCC1L RAB18 RAB21 RANBP17 RAP2B RAP2C RB1CC1 RBAK RBBP4 RBM26 RDX
REEP3 REV3L RGPD5 RGPD6 RHOBTB3 RIMKLB RIN2 RNF217 RO60 RP1-138B7.4 RP11-1017G21.3 RP11-162G10.1 RP11-453N18.1 RP11-490K7.4 RP11-749H20.3 RP4-635E18.9 RSPRY1 RUNX1T1 RWDD2B SAMD8 SANBR SAR1A SAR1B SBNO1 SDCBP
SEPTIN7 SERAC1 SERINC5 SGPL1 SKA2 SKIC3 SLC30A7 SLC39A10 SLC39A9 SLCO6A1 SLX4IP SMAD2 SMARCAD1 SMU1 SOCS6 SOX11 SOX4 SOX5 SRGAP2B SRGAP2C SRP9 SRSF10 SRSF12 SRSF3 SRSF6
ST6GALNAC3 STRN3 SUCLA2 SUGT1 SYNC TAF1B TASOR TBC1D24 TBCK TBL1XR1 TCF4 TCP11X2 TFPI TGFBR1 THRAP3 THUMPD1 TIA1 TIAM2 TLK1 TMEM209 TMEM33 TMEM41B TMTC3 TNKS TOM1L1
TOR1AIP2 TP53BP1 TRAPPC2 TRIM59 TRIP11 TSC22D2 TSPYL1 TULP4 TUT4 UBA6 UBE2B UBE2G1 UBE2W UBE4A UFM1 UFSP2 UGGT2 USP22 USP3 VEZT WNK3 WTAP XRRA1 XX-CR54.1 YWHAZ
ZBTB10 ZBTB43 ZDHHC2 ZFP30 ZFP69B ZFX ZMYM1 ZMYM4 ZNF117 ZNF143 ZNF146 ZNF286A ZNF286B ZNF292 ZNF37BP ZNF382 ZNF451 ZNF460 ZNF486 ZNF681 ZNF721 ZNF808 ZNF84 ZNF91
